# MP_ABNORMAL_PANCREATIC_BETA_CELL_MORPHOLOGY

Organism: Mus musculus
Source: MSigDB 2026.2.Mm, Mammalian Phenotype Ontology

any structural anomaly of a cell that secretes insulin and is located towards the center of the islets of Langerhans in the pancreas

Members (111):
a, Abcc8, Adipor2, Agpat2, Akap5, Akt2, Aldh1b1, Alms1, Alx3, Anxa7, Aqp7, Arfgef3, Arx, Atf4, Atxn2, B2m, Bid, Brd2, Cacna1d, Cadm1, Cd38, Cdk4, Col5a3, Cpe, Crebbp,
Cyb5r4, Dach1, Ddit4l, Dnajb9, Dnajc3, E2f1, Egfr, Eif2ak3, Fgf10, Fstl3, Gcgr, Gck, Gdf11, Ghr, Glis3, Hnf1a, Hprt1, Ildr2, Ins1, Ins2, Insl5, Insm1, Insr, Irs1, Irs2,
Kcnh6, Kl, Lep, Lepr, Lipe, Manf, Men1, Mir184, Mir375, Mmut, Mnx1, Myd88, Myrip, Neurod1, Neurog3, Nkx2-2, Nkx6-1, Nnat, Onecut1, Osmr, Parg, Paupar, Pax2, Pax4, Pax6,
Pcsk2, Pdx1, Pgr, Pik3ca, Ppp2r2a, Prf1, Prkcd, Prlr, Ptpn1, Pttg1, Rasgrf1, Ripply3, Rps6, Rps6kb1, Rpsa, Scg5, Sec23b, Sec61a1, Sel1l, Sertad1, Sgpp2, Sidt2, Slc2a2, Slc8a1, Sox9,
Spop, Sstr5, Stat4, Sytl4, Tle3, Tlr2, Tlr3, Uox, Vamp4, Wfs1, Zfp800

Exact source: MP:0005217
